histamine N-methyltransferase activity
Canis lupus familiaris, Gene Ontology annotations

Catalysis of the reaction: S-adenosyl-L-methionine(1+) + histamine = N(tau)-methylhistamine + S-adenosyl-L-homocysteine + H+.

Identifier: GO:0046539
Parent terms: is a N-methyltransferase activity; is a S-adenosylmethionine-dependent methyltransferase activity
Aspect: molecular function
Evidence codes: IEA electronic annotation

Genes annotated directly (1):
- HNMT (histamine N-methyltransferase): enables, IEA
